mRNA functions: processing: helicase
Caenorhabditis elegans, WormCat

Genes (47):
- B0511.6 (ATP-dependent RNA helicase)
- C08F8.2 (ATP-dependent RNA helicase SUV3 homolog, mitochondrial)
- C24H12.4 (Helicase C-terminal domain-containing protein;RNA helicase)
- C28H8.3 (putative helicase C28H8.3)
- C46F11.4 (RNA helicase)
- cgh-1 (ATP-dependent RNA helicase cgh-1)
- chl-1 (ATP-dependent DNA helicase chl-1)
- ddx-10 (ATP-dependent RNA helicase;ATP-dependent rRNA helicase SPB4-like C-terminal extension domain-containing protein)
- ddx-15 (Pre-mRNA-splicing factor ATP-dependent RNA helicase ddx-15;RNA helicase)
- ddx-17 (RNA helicase)
- ddx-19 (RNA helicase)
- ddx-23 (putative ATP-dependent RNA helicase DDX23)
- ddx-27 (RNA helicase)
- ddx-35 (putative ATP-dependent RNA helicase DHX35 homolog)
- ddx-52 (putative ATP-dependent RNA helicase DDX52)
- drh-3 (Helicase ATP-binding domain-containing protein)
- emb-4 (AAA_12 domain-containing protein;DNA2/NAM7 helicase-like C-terminal domain-containing protein;Intron-binding protein aquarius)
- F55F8.2 (ATP-dependent RNA helicase)
- glh-1 (ATP-dependent RNA helicase glh-1)
- glh-2 (ATP-dependent RNA helicase glh-2)
- glh-3 (ATP-dependent RNA helicase glh-3)
- glh-4 (ATP-dependent RNA helicase glh-4)
- H20J04.4 (RNA helicase)
- him-19 (FBD domain-containing protein)
- ints-6 (VWFA domain-containing protein)
- laf-1 (ATP-dependent RNA helicase laf-1)
- let-355 (RNA helicase)
- mel-46 (ATP-dependent RNA helicase;Helicase C-terminal domain-containing protein)
- mog-1 (putative pre-mRNA-splicing factor ATP-dependent RNA helicase mog-1)
- mog-4 (putative pre-mRNA-splicing factor ATP-dependent RNA helicase mog-4)
- mog-5 (putative pre-mRNA-splicing factor ATP-dependent RNA helicase mog-5)
- mtr-4 (mRNA transport homolog 4)
- mut-14 (RNA helicase)
- rha-1 (ATP-dependent RNA helicase A;RNA helicase)
- rha-2 (Putative ATP-dependent RNA helicase rha-2)
- sacy-1 (RNA helicase)
- skih-2 (Helicase SKI2W)
- smgl-2 (ATP-dependent RNA helicase DHX34)
- smut-1 (Synthetic MUTator)
- T26G10.1 (Putative ATP-dependent RNA helicase T26G10.1)
- vbh-1 (RNA helicase)
- Y108F1.5 (Helicase-associated domain-containing protein)
- Y55F3BR.1 (ATP-dependent RNA helicase DDX1)
- Y94H6A.5 (ATP-dependent RNA helicase;RNA helicase)
- ythc-2 (putative ATP-dependent RNA helicase spindle-E)
- ZK512.2 (ATP-dependent RNA helicase;putative ATP-dependent RNA helicase DDX55 homolog)
- ZK686.2 (Putative ATP-dependent RNA helicase ZK686.2)
